GO term: secalciferol 1-monooxygenase activity
Species: Canis lupus familiaris
Database: Gene Ontology annotations
Description: Catalysis of the reaction:2 H+ + O2 + 2 reduced [adrenodoxin] + secalciferol = calcitetrol + H2O + 2 oxidized [adrenodoxin].
Identifier: GO:0062185
Parent terms: is a monooxygenase activity
Aspect: molecular function
Evidence codes: IEA electronic annotation

Genes annotated directly (1):
- CYP27B1 (cytochrome P450 family 27 subfamily B member 1): enables, IEA
